Organism: Rattus norvegicus
Source: Rat Genome Database disease ontology annotations
Evidence codes: ISO sequence orthology

Genes annotated directly (2):
- Bcor (BCL6 co-repressor): ISO from ClinVar PMID:25741868
- Mug6 (murinoglobulin 6): ISO from OMIM; ISO from ClinVar PMID:16199547

Disease: anterior segment dysgenesis 8
An anterior segment dysgenesis that has material basis in homozygous or compound heterozygous mutation in the CPAMD8 gene on chromosome 19p13.
Identifier: DOID:0080613
Synonyms: ASGD8
Parent terms: is a autosomal recessive disease; is a anterior segment dysgenesis
